hsa-miR-1324
Homo sapiens, Harmonizome dataset TargetScan Predicted Conserved microRNA Targets

microRNA 1324. microRNAs (miRNAs) are short (20-24 nt) non-coding RNAs that are involved in post-transcriptional regulation of gene expression in multicellular organisms by affecting both the stability and translation of mRNAs. miRNAs are transcribed by RNA polymerase II as part of capped and polyadenylated primary transcripts (pri-miRNAs) that can be either protein-coding or non-coding. The primary transcript is cleaved by the Drosha ribonuclease III enzyme to produce an approximately 70-nt stem-loop precursor miRNA (pre-miRNA), which is further cleaved by the cytoplasmic Dicer ribonuclease to generate the mature miRNA and antisense miRNA star (miRNA*) products. The mature miRNA is incorporated into a RNA-induced silencing complex (RISC), which recognizes target mRNAs through imperfect base pairing with the miRNA and most commonly results in translational inhibition or destabilization of the target mRNA. The RefSeq represents the predicted microRNA stem-loop. [provided by RefSeq, Sep 2009] (NCBI Entrez Gene Database, 100302212)

Link: http://www.targetscan.org/cgi-bin/targetscan/vert_70/targetscan.cgi?mirg=hsa-miR-1324
Set type: microRNA
Association: target gene-microRNA associations predicted using conserved miRNA seed sequences
Measurement: association by computational motif search

Genes (357):
DACH1, ANKS1A, MAGI1, BRPF3, HIPK3, AKIP1, MARF1, CELF2, GPSM3, HACD3, IKZF2, HDDC2, SYP, MECP2, SH3RF1, NUDT4, DHH, XYLT1, ZNF827, BMPR2, DSCAM, KIF9, ST3GAL5, HLF, SRL,
TNRC6B, WFDC10A, ANKRD34A, CHD6, MARCHF6, TRIB1, PLCL1, NXPH1, GLYR1, FIGNL2, CNNM2, TMCC2, ENSA, NFIX, NOL4L, TMF1, CSPG4, SMIM21, SPOCK1, RELL1, B4GALNT4, C12orf43, LCE3D, CDK17, SCG2,
TAOK2, E2F4, TRAM2, KITLG, SH2D4B, CHST1, MAPT, BEAN1, BCL11A, DTX3, DUSP8, BHLHE41, NR3C1, TOMM70, IRS1, ZC3H10, FAM131B, CHRNA4, SELENOO, APBB1, CPEB2, SNX1, KAT7, TMEM178B, BMP8B,
STIM2, RBM15B, ZNF579, NFX1, NCS1, RORA, MEF2C, INCENP, EBF1, WAC, LHX6, CYB561A3, ANGEL1, QRSL1, IGDCC4, TNIK, FARSB, PPP4R3B, RNMT, REEP3, FLT3, PPARGC1B, ACTR2, PAX5, SND1,
IRF2BP2, ZC3H6, KAT6A, CLCN5, OSBP2, NGB, RAB14, SPEG, MGAT1, TMCC1, CERS6, NICN1, ZNF618, NIPA2, PPP1R11, CENPQ, USP12, GPX3, CHAC1, NSG2, SYN2, ALDH3A2, SPINK5, SRC, CLDN11,
ABCA1, CELF6, WDR33, TENM3, AQP1, PCYOX1L, NYAP2, PTPN5, KSR2, MYO1C, CNGA2, MTPN, BCL2, BACH2, PEA15, FAM135B, TNPO2, KCTD7, BSG, APOA4, DYNLL2, MAG, NACC1, CRTAP, ZNF395,
YWHAB, GPHN, ZC3H7B, WDCP, NEURL1B, P3H2, AGFG1, EBF3, PFKFB3, CACNB1, RPL23A, LRRC59, HOXB9, KIF3B, MAPK9, POLD3, CELSR3, CRTC2, SRPRA, VCPIP1, USP34, ZSWIM6, TRIQK, NRXN2, IPO5,
UBQLN4, UNC119B, CSDC2, TAOK1, ABHD4, SRGAP3, SYT3, FIGN, LRFN1, CDK5R2, SYNCRIP, FRAT2, SRGAP1, SEPTIN3, SPRED1, MYCL, TACC3, NCOA7, ADAR, PAPPA, ACVR2B, SYT2, DAPK2, DNAJC5, MON2,
PPARD, UBE2R2, SCN5A, PHKA2, ASIC1, TMEM260, FOXO1, SRM, SSTR2, TMPRSS13, KLLN, VMAC, EDA, MAB21L1, PPP3R1, FAT2, ABTB2, HOXC10, IGF1, ZDHHC3, BCAT1, ADCY2, DPP10, RGS14, CSNK1G1,
FGF14, PALM2AKAP2, MAOA, KIF1C, KCNC4, PTP4A1, FBXO28, KLHDC7B, STAG3L4, KLF12, ATP1B2, SYNPO, ILF3, CSNK2A1, PTPRO, ABL2, SETD7, BCL6B, STC2, SNPH, SMC1A, ZCCHC3, NALF2, PDCD4, AFF2,
CAMK2B, PGCKA1, SLC68A1, SH2D2A, WDR6, HS3ST4, PLD3, IP6K1, INSR, GOLGA3, AKAP5, SAMD12, MAP3K2, SREK1IP1, CNBP, ZBTB5, AGBL4, TMEM33, L1CAM, GDF11, RBBP4, TYRO3, HDGF, SLC5A1, CDC73,
ATXN7L3, ERG, NOVA1, EIF1AD, CCDC117, C7, ADCY6, ATP6V1C1, IQCE, MGRN1, KCNN3, NCKAP5L, CAPN5, CUX1, PURA, CA5B, SEMA6A, STK24, PROM2, FZD4, WWP2, IGLON5, CAMTA1, PCDH19, SHANK2,
CANX, PGM2L1, PBX2, FOXP2, ATP2B2, LPP, FNDC5, NPAS3, SLC9A1, C1orf21, CAMK2A, TM9SF3, MGAT3, ZNF704, MAZ, AFF3, KCNH4, PCLO, LINC02898, PRRC2B, SHISA5, SPRY3, MARCHF3, ANKFY1, NFIA,
KLF13, ILRUN, NXPH3, RTKN2, SOX12, LUZP1, SLC7A6, DIXDC1, KIF1B, CASKIN1, GNAI3, SLC8A1, CYP26B1, CREB1, WDR82, RUNX1T1, CBX5, NFAT5, ZMIZ2, RAB3B, PAX2, EPB41L5, ZDHHC9, MAVS, MKLN1,
HUNK, APOLD1, PTPRB, MEX3A, SRRM4, SESTD1, ANKRD52
